ETV7 (ETS variant transcription factor 7)
Homo sapiens, ChEA3 tissue library, lymphatic

Content: genes co-expressed with the factor in samples of this tissue

Co-expressed genes (299):
NOD2, ALOX5AP, FBXO6, GBP5, TAP1, CISH, PSME2, ACAA2, GYG1, VCF1, BAK1, AC254944.1, IL12RB1, LINC02694, CSF2RB, CD58, TANK, ID2, ISOC1, IL32, PSMA1, LINGO4, TPI1, RAP1B, ERI1,
NCF4, ATP8B4, IKZF4, LPXN, RAB8A, DOK1, TPMT, NCR2, CKLF, JAGN1, PSMA5, IL2RB, DPP4, FCER1G, ACTBP14, GDE1, RAC2, ELOVL6, MRPS6, ARPC2, EIF4EP2, NUDT5, SIGLEC7, SELPLG, IRF1,
STAMBPL1, RGS6, FASLG, YARS1, RAB33A, PTGER3, CCND2, RP11-154D3.1, PIGS, RRM2, NCR3, PSME2P2, RPUSD3, SLC35F6, RHEBL1, HAVCR2, CMTM6, MAD2L1BP, CCL1, SLAMF1, PGAM1, CASP3, RPS6KA5, LTA, EDC3,
RPA2, CRISPLD1, MYCBP, PSMA6, RNF4, DCPH1, TOR1A, DCAF11, POC1B, CXCR6, LACC1, RNF157, SPCS2P4, UCP2, PSMB8, CLDND1, GLRXP3, MAD2L2, NRM, ALAS1, CD40LG, PGD, IL26, MYL12A, NCR1,
OXNAD1, ENO1, AC243687.1, ASF1B, UBE2C, GZMA, CLIC1, POC1A, KCNAB2, RP11-64K7.1, SLC35D1, OSTF1, ACTG1P11, ACTG1P2, GOT2P2, CKAP2L, ARL6IP6, TMEM106C, PSMB9, KLRC1, TRAFD1, BLM, RP11-12M9.4, WDR54, CSNK2B,
CSTF2, TEX30, PSTPIP2, OSM, CKLF-CMTM1, UQCC6, APOL4, CENPCP1, IRF5, EXOSC3, WARS1, SELENOT, CCR1, UBA52P6, HMSD, MAPKAPK3, ADAM8, PRF1, CFL1, RP11-298A10.2, PGK1, SASH3, RP11-615J4.4, EBP, CHCHD2,
CD82, CD86, GBP4, ANP32E, RP1-145M24.1, MYO1G, FIBP, IVNS1ABP, SMIM12, TOMM20P2, GU182353.1, HPS3, GAPDHP21, HSPE1-MOB4, GHITM, PSMA3, STAT4, MARS1, SFXN1, GOLGA8IP, TNF, TNFRSF18, GAB3, FES, IGHEP2,
SDF2, PAK1, AK2, NMI, CENPL, TAF1B, MTHFD2, RP11-815N9.2, CD53, RORC, CCR5, IL18R1, CCDC74B, SHKBP1, RFC2, STAT1, DUSP12, ASNSP1, ARPC5, SHMT2, GAPDHP74, BACC1, HPRT1, FEN1, PTTG1,
ITGB7, ACTBP7, BHLHE40, DUX4L37, ALDOA, TTF2, BBS12, TRAPPC4, ACTG1P21, GBP2, PSMA2, DCTN3, SRI, NDFIP2, POGLUT2, POP4, CHAC2, EXOSC3P1, CORO1A, CETN4P, DPF2, CCNDBP1, USB1, PSMB10, PPIAP21,
RP11-8H2.1, TXNDC17, CD274, PSAT1P1, AURKB, ADGRG3, CD300C, AC013264.1, TK1, MSC, FTH1P24, PSMD14, CARD17P, CIMIP2B, REEP5, LRR1, NEK2P4, FAM32A, ABT1, FOXB1, PRDX3, CTD-3214H19.4, MZT1, HYCC1, GPI,
RP11-252I14.2, PPCDC, CYTIP, PSMD11, RP11-307P22.1, TIFA, ACAT2, SLAMF7, COXFA4L3, ACOT4, SLF1, DHFRP1, UBE2T, ALDOC, POLR2G, PSPHP1, ORMDL2, CXCR3, XRCC4, GOLGA8R, RIOK3, TGOLN2, RP11-599B13.6, GOLGA8K, TXNDC12,
RP11-234B24.6, OSTF1P1, NCAM1, SQOR, GOLGA8Q, ERP44, HSH2D, ENTPD1, TOE1, CTD-2616J11.11, LHX1, SH3BGRL3, SV2A, SLC25A5P1, RAE1, CYP26A1, CASP9, CDK1, SLFN12, MTFR2, LCP1, CTD-2313D3.1, CEP15, EPSTI1
